regulation of long-term neuronal synaptic plasticity
Rattus norvegicus, Gene Ontology annotations

A process that modulates long-term neuronal synaptic plasticity, the ability of neuronal synapses to change long-term as circumstances require. Long-term neuronal synaptic plasticity generally involves increase or decrease in actual synapse numbers.

Identifier: GO:0048169
Parent terms: is a regulation of neuronal synaptic plasticity
Child terms with annotated genes: positive regulation of long-term neuronal synaptic plasticity (11)
Aspect: biological process
Evidence codes: IBA biological aspect of ancestor; IDA direct assay; IEA electronic annotation; IMP mutant phenotype; ISO sequence orthology; ISS sequence or structural similarity; NAS non-traceable author statement; TAS traceable author statement

Genes annotated directly (20):
- Agt (angiotensinogen): involved in, IMP PMID:11282364
- App (amyloid beta precursor protein): involved in, IEA; ISO
- Bdnf (brain-derived neurotrophic factor): involved in, IDA PMID:12201640
- Camk2g (calcium/calmodulin-dependent protein kinase II gamma): involved in, TAS PMID:12457733
- Dlg4 (discs large MAGUK scaffold protein 4): acts upstream of or within, ISO | involved in, ISS
- Egr1 (early growth response 1): involved in, IMP PMID:16930406
- Fcgr2b (Fc gamma receptor 2B): involved in, ISO
- Grin2a (glutamate ionotropic receptor NMDA type subunit 2A): involved in, IMP PMID:16904707; IMP PMID:17655746; IEA
- Grin2b (glutamate ionotropic receptor NMDA type subunit 2B): involved in, IMP PMID:16904707; IMP PMID:17655746; IEA
- Grm5 (glutamate metabotropic receptor 5): acts upstream of or within, ISO | involved in, IEA
- Lnpep (leucyl and cystinyl aminopeptidase): involved in, IMP PMID:11282364
- Neto1 (neuropilin and tolloid like 1): involved in, IEA; ISO
- Plk3 (polo-like kinase 3): involved in, NAS PMID:10523297
- Rab11a (RAB11a, member RAS oncogene family): involved in, IMP PMID:18045925
- Rab5a (RAB5A, member RAS oncogene family): involved in, IMP PMID:18653660; IBA
- Rab5al1 (Rab5a, member RAS oncogene family-like 1): involved in, IMP PMID:18653660; IBA
- Rab8a (RAB8A, member RAS oncogene family): involved in, IDA PMID:15297461; IMP PMID:18045925
- Syngr1 (synaptogyrin 1): involved in, IEA; ISO
- Synpo (synaptopodin): involved in, ISO
- Syp (synaptophysin): involved in, ISO

Genes annotated directly: acts upstream of or within, ISO (11):
Snca, Syngap1, Nf1, Kras, Drd2, Camk2b, Grin1, Grik2, Rims1, Kcnj10, Hras

Further genes annotated to more specific terms (9):
Shank3 Fxr2 Fxr1 Fmr1 Ephb2 Kdr Neurl1 Nptn Kit
